# IFFO2

Organism: Homo sapiens
Source: miEAA, NPInter mature

microRNAs (22):
- hsa-miR-548i
- hsa-miR-215-5p
- hsa-miR-1285-3p
- hsa-miR-548c-3p
- hsa-miR-548j-5p
- hsa-miR-300
- hsa-miR-192-3p
- hsa-miR-196a-3p
- hsa-miR-559
- hsa-miR-4298
- hsa-miR-554
- hsa-miR-140-3p
- hsa-miR-548b-3p
- hsa-miR-3173-3p
- hsa-miR-1302
- hsa-miR-548h-5p
- hsa-miR-548a-5p
- hsa-miR-548d-3p
- hsa-miR-330-3p
- hsa-miR-381-3p
- hsa-miR-548w
- hsa-miR-3189-3p
